# NEDD8-specific protease activity

Organism: Homo sapiens
Source: miEAA, miRPathDB GO Molecular function mature

microRNAs (2):
hsa-miR-6507-3p, hsa-miR-93-3p
